Lophophora williamsii: curated Gene Ontology annotations
Source: UniProt-GOA
Evidence codes: IDA direct assay; IMP mutant phenotype

L-dopa decarboxylase activity (molecular function, GO:0036468)
- TyDC2 (L-tyrosine/L-DOPA decarboxylase 2): enables, IDA PMID:38835170; enables, IDA PMID:37675639

N-methyltransferase activity (molecular function, GO:0008170)
- NMT (N-methyltransferase): enables, IDA PMID:37675639
- NMT1 (Tyramine N-methyltransferase 1): enables, IDA PMID:37675639; enables, IDA PMID:38835170; enables, IMP PMID:38835170

O-methyltransferase activity (molecular function, GO:0008171)
- OMT10 (O-methyltransferase 10): enables, IDA PMID:38835170
- OMT11 (O-methyltransferase 11): enables, IDA PMID:38835170; enables, IMP PMID:38835170
- OMT1 (O-methyltransferase 1): enables, IDA PMID:38835170; enables, IMP PMID:38835170
- OMT5 (O-methyltransferase 5): enables, IDA PMID:38835170

monooxygenase activity (molecular function, GO:0004497)
- CYP76AD94 (Cytochrome P450 monooxygenase 76AD94): enables, IDA PMID:37675639
- CYP76AD131 (Cytochrome P450 monooxygenase 76AD131): enables, IDA PMID:38835170

tyramine N-methyltransferase activity (molecular function, GO:0030738)
- NMT: enables, IDA PMID:37675639
- NMT1: enables, IDA PMID:38835170

tyrosine decarboxylase activity (molecular function, GO:0004837)
- TyDC2: enables, IDA PMID:38835170; enables, IDA PMID:37675639

alkaloid biosynthetic process (biological process, GO:0009821)
- OMT10: involved in, IDA PMID:38835170
- OMT11: involved in, IDA PMID:38835170
- OMT1: involved in, IDA PMID:38835170
- CYP76AD94: involved in, IDA PMID:37675639
- OMT5: involved in, IDA PMID:38835170
- OMT12 (O-methyltransferase 12): involved in, IDA PMID:38835170
- OMT13 (O-methyltransferase 13): involved in, IDA PMID:38835170
- CYP76AD131: involved in, IDA PMID:38835170
- TyDC2: involved in, IDA PMID:38835170; involved in, IDA PMID:37675639
- NMT: involved in, IDA PMID:37675639
- NMT1: involved in, IDA PMID:38835170; involved in, IDA PMID:37675639

phenylethylamine biosynthetic process (biological process, GO:0042444)
- OMT10: involved in, IDA PMID:38835170
- OMT11: involved in, IDA PMID:38835170
- OMT1: involved in, IDA PMID:38835170
- CYP76AD94: involved in, IDA PMID:37675639
- OMT5: involved in, IDA PMID:38835170
- OMT12: involved in, IDA PMID:38835170
- OMT13: involved in, IDA PMID:38835170
- CYP76AD131: involved in, IDA PMID:38835170
- TyDC2: involved in, IDA PMID:38835170; involved in, IDA PMID:37675639
- NMT: involved in, IDA PMID:37675639
- NMT1: involved in, IDA PMID:38835170; involved in, IDA PMID:37675639

tyramine biosynthetic process (biological process, GO:1901695)
- TyDC2: involved in, IDA PMID:38835170; involved in, IDA PMID:37675639
